# branchiooculofacial syndrome

Organism: Xenopus laevis
Source: Alliance of Genome Resources disease annotations
Evidence codes: IEA electronic annotation

A syndrome that is characterized by low birth weight and growth retardation, bilateral branchial clefts.

Associated genes (2):
- tfap2a.L (transcription factor AP-2 alpha L homeolog): implicated via orthology, IEA based on TFAP2A (Hsa)
- tfap2a.S (transcription factor AP-2 alpha S homeolog): implicated via orthology, IEA based on TFAP2A (Hsa)

Identifier: DOID:0050691
Synonyms: BOFS; BOF syndrome; branchial clefts with characteristic facies, growth retardation, imperforate nasolacrimal duct, and premature aging; branchio oculo facial syndrome; hemangiomatous branchial clefts lip pseudocleft syndrome; lip pseudocleft hemangiomatous branchial cyst syndrome
Parent terms: is a autosomal dominant disease; is a syndrome; is a Multiple Abnormalities
